Set: PI(20:4(8Z,11Z,14Z,17Z)/20:1(11Z))
Species: Homo sapiens
Database: Harmonizome dataset HMDB Metabolites of Enzymes
Link: http://www.hmdb.ca/metabolites/HMDB09904
Set type: metabolite
Association: protein-metabolite associations by manual literature curation
Measurement: association by literature curation

Genes (80):
- PIGV (phosphatidylinositol glycan anchor biosynthesis class V)
- PLCE1 (phospholipase C epsilon 1)
- ATP9A (ATPase phospholipid transporting 9A)
- ATP10B (ATPase phospholipid transporting 10B (putative))
- ATP10D (ATPase phospholipid transporting 10D (putative))
- PLCXD2 (phosphatidylinositol specific phospholipase C X domain containing 2)
- PLCXD3 (phosphatidylinositol specific phospholipase C X domain containing 3)
- PITPNM2 (phosphatidylinositol transfer protein membrane associated 2)
- PITPNC1 (phosphatidylinositol transfer protein cytoplasmic 1)
- PIGQ (phosphatidylinositol glycan anchor biosynthesis class Q)
- PIGF (phosphatidylinositol glycan anchor biosynthesis class F)
- PLCB4 (phospholipase C beta 4)
- ATP8A1 (ATPase phospholipid transporting 8A1)
- ATP11C (ATPase phospholipid transporting 11C (ATP11C blood group))
- INPP5D (inositol polyphosphate-5-phosphatase D)
- PIGN (phosphatidylinositol glycan anchor biosynthesis class N)
- PIGG (phosphatidylinositol glycan anchor biosynthesis class G (EMM blood group))
- ATP8B4 (ATPase phospholipid transporting 8B4 (putative))
- PLTP (phospholipid transfer protein)
- PIGO (phosphatidylinositol glycan anchor biosynthesis class O)
- PIGU (phosphatidylinositol glycan anchor biosynthesis class U)
- PIP4P2 (phosphatidylinositol-4,5-bisphosphate 4-phosphatase 2)
- PLSCR2 (phospholipid scramblase 2)
- PLCZ1 (phospholipase C zeta 1)
- PLCB3 (phospholipase C beta 3)
- PLSCR3 (phospholipid scramblase 3)
- PIK3CB (phosphatidylinositol-4,5-bisphosphate 3-kinase catalytic subunit beta)
- PTDSS1 (phosphatidylserine synthase 1)
- TPTE2 (transmembrane phosphoinositide 3-phosphatase and tensin homolog 2)
- PLSCR4 (phospholipid scramblase 4)
- PIK3C3 (phosphatidylinositol 3-kinase catalytic subunit type 3)
- PIGZ (phosphatidylinositol glycan anchor biosynthesis class Z (Gwada blood group))
- PIK3CG (phosphatidylinositol-4,5-bisphosphate 3-kinase catalytic subunit gamma)
- PIGS (phosphatidylinositol glycan anchor biosynthesis class S)
- PTEN (phosphatase and tensin homolog)
- PIK3CD (phosphatidylinositol-4,5-bisphosphate 3-kinase catalytic subunit delta)
- PLCG2 (phospholipase C gamma 2)
- PIGY (phosphatidylinositol glycan anchor biosynthesis class Y)
- PITPNA (phosphatidylinositol transfer protein alpha)
- PIGX (phosphatidylinositol glycan anchor biosynthesis class X)
- PIGC (phosphatidylinositol glycan anchor biosynthesis class C)
- PLCD4 (phospholipase C delta 4)
- PLEKHA8 (pleckstrin homology domain containing A8)
- PLCXD1 (phosphatidylinositol specific phospholipase C X domain containing 1)
- PISD (phosphatidylserine decarboxylase)
- PIGH (phosphatidylinositol glycan anchor biosynthesis class H)
- PITPNM1 (phosphatidylinositol transfer protein membrane associated 1)
- PIGT (phosphatidylinositol glycan anchor biosynthesis class T)
- ATP10A (ATPase phospholipid transporting 10A (putative))
- PIGL (phosphatidylinositol glycan anchor biosynthesis class L)
- ATP11B (ATPase phospholipid transporting 11B (putative))
- ATP8B1 (ATPase phospholipid transporting 8B1)
- PLCH1 (phospholipase C eta 1)
- ATP8A2 (ATPase phospholipid transporting 8A2)
- PIK3CA (phosphatidylinositol-4,5-bisphosphate 3-kinase catalytic subunit alpha)
- ATP8B3 (ATPase phospholipid transporting 8B3)
- ASAP1 (ArfGAP with SH3 domain, ankyrin repeat and PH domain 1)
- PLCH2 (phospholipase C eta 2)
- ACAP1 (ArfGAP with coiled-coil, ankyrin repeat and PH domains 1)
- PLCG1 (phospholipase C gamma 1)
- PLCD3 (phospholipase C delta 3)
- PREX1 (phosphatidylinositol-3,4,5-trisphosphate dependent Rac exchange factor 1)
- PLCD1 (phospholipase C delta 1)
- PLCB1 (phospholipase C beta 1)
- PTDSS2 (phosphatidylserine synthase 2)
- PLA1A (phospholipase A1 member A)
- ATP8B2 (ATPase phospholipid transporting 8B2)
- PIGM (phosphatidylinositol glycan anchor biosynthesis class M)
- PIP4P1 (phosphatidylinositol-4,5-bisphosphate 4-phosphatase 1)
- INPPL1 (inositol polyphosphate phosphatase like 1)
- CAVIN2 (caveolae associated protein 2)
- PIGW (phosphatidylinositol glycan anchor biosynthesis class W)
- PLSCR5 (phospholipid scramblase family member 5)
- PLSCR1 (phospholipid scramblase 1)
- PITPNB (phosphatidylinositol transfer protein beta)
- ATP11A (ATPase phospholipid transporting 11A)
- PITPNM3 (PITPNM family member 3)
- PIGA (phosphatidylinositol glycan anchor biosynthesis class A)
- PIGB (phosphatidylinositol glycan anchor biosynthesis class B)
- PLCB2 (phospholipase C beta 2)
